oxidative stress-induced premature senescence (GO:0090403)
Rattus norvegicus, miEAA, GO Annotations indirect mature

microRNAs (5):
- rno-miR-30a-5p
- rno-miR-34a-5p
- rno-miR-30b-5p
- rno-miR-181a-5p
- rno-miR-30c-5p
